Organism: Homo sapiens
Source: Harmonizome dataset GO Biological Process Annotations 2015
Set type: biological process

Genes (1):
- EGR2 (early growth response 2)

Gene set: rhombomere 5 formation
The process that gives rise to rhombomere 5. This process pertains to the initial formation of a structure from unspecified parts. Rhombomeres are transverse segments of the developing rhombencephalon. Rhombomeres are lineage restricted, express different genes from one another, and adopt different developmental fates. Rhombomeres are numbered in anterior to posterior order. (Gene Ontology, GO_0021666)
Link: http://amigo.geneontology.org/amigo/term/GO:0021666
